# Smc5/6 complex - cerv variant (SMC5-6-V)

Organism: Drosophila melanogaster
Source: FlyBase gene groups

Members (6):
SMC5 SMC6 Nse4 MAGE cerv Nse1

Identifier: FBgg0001825
Parent terms: subgroup of Smc complexes (SMC-C)
